ADP-specific glucokinase activity
Canis lupus familiaris, Gene Ontology annotations

Catalysis of the reaction: ADP + D-glucose = AMP + D-glucose 6-phosphate.

Identifier: GO:0043843
Parent terms: is a kinase activity; is a phosphotransferase activity, alcohol group as acceptor
Aspect: molecular function
Evidence codes: IBA biological aspect of ancestor; IEA electronic annotation

Genes annotated directly (1):
- ADPGK (ADP dependent glucokinase): enables, IEA; IBA
